Colonic Neoplasms
Homo sapiens, Harmonizome dataset GAD Gene-Disease Associations

Association: gene-disease associations curated from genetic association studies
Measurement: genetic association by data aggregation from genome-wide association and other genetic association studies

Genes (36):
- LEP (leptin)
- TCF7L2 (transcription factor 7 like 2)
- TP53 (tumor protein p53)
- RETN (resistin)
- OGG1 (8-oxoguanine DNA glycosylase)
- CYP1A1 (cytochrome P450 family 1 subfamily A member 1)
- VDR (vitamin D receptor)
- NAT1 (N-acetyltransferase 1)
- CYP27B1 (cytochrome P450 family 27 subfamily B member 1)
- CYP24A1 (cytochrome P450 family 24 subfamily A member 1)
- IGF1 (insulin like growth factor 1)
- CASR (calcium sensing receptor)
- GALNT12 (polypeptide N-acetylgalactosaminyltransferase 12)
- NAT2 (N-acetyltransferase 2)
- LEPR (leptin receptor)
- IRS1 (insulin receptor substrate 1)
- UGT1A1 (UDP glucuronosyltransferase family 1 member A1)
- IRS2 (insulin receptor substrate 2)
- IL22 (interleukin 22)
- GSTM1 (glutathione S-transferase mu 1)
- MTHFR (methylenetetrahydrofolate reductase)
- BRAF (B-Raf proto-oncogene, serine/threonine kinase)
- MSH2 (mutS homolog 2)
- CALB2 (calbindin 2)
- GSTT1 (glutathione S-transferase theta 1)
- SLC22A3 (solute carrier family 22 member 3)
- PIK3CA (phosphatidylinositol-4,5-bisphosphate 3-kinase catalytic subunit alpha)
- UGT1A9 (UDP glucuronosyltransferase family 1 member A9)
- TYMS (thymidylate synthetase)
- VEGFA (vascular endothelial growth factor A)
- KRAS (KRas proto-oncogene, GTPase)
- IGFBP3 (insulin like growth factor binding protein 3)
- MSH6 (mutS homolog 6)
- HABP4 (hyaluronan binding protein 4)
- PIK3R1 (phosphoinositide-3-kinase regulatory subunit 1)
- ADA (adenosine deaminase)
